Organism: Homo sapiens
Source: DGIdb

Targets (8):
- CBX1 (chromobox 1): DTC
- HTR2C (5-hydroxytryptamine receptor 2C): inhibitor; GuideToPharmacology
- DRD1 (dopamine receptor D1): DTC
- ATXN2 (ataxin 2): DTC
- NFE2L2 (NFE2 like bZIP transcription factor 2): DTC
- HTR2A (5-hydroxytryptamine receptor 2A): inhibitor; GuideToPharmacology
- HTR2B (5-hydroxytryptamine receptor 2B): inhibitor; GuideToPharmacology
- USP1 (ubiquitin specific peptidase 1): DTC

Compound: SB 242084
